Organism: Mus musculus
Source: DIANA-TarBase v9

Targets supported by HITS-CLIP (706):
Sec61a1, Dgat2, Setd5, Atad1, Pptc7, Rhoq, Grcc10, Serpinc1, Tmem168, Atxn7l3b, Stip1, Klf12, Flad1, Zfr, Fam120a, Lmnb2, Matr3, Ranbp2, Dicer1, Erc1, Pitpnb, Psmb4, Cds2, Hebp1, Tmod3,
Trex1, Elf1, Mtf2, Anapc5, Hypk, Nop9, Cebpa, Birc6, Fpgs, Melk, Lyst, Ets2, Vps26b, Dhx36, Prkacb, Dip2c, Rnf213, Parp14, Trrap, Mapk6, Fam124a, Zbtb41, Trib2, Lrrc8d, Brd10,
Map3k5, Slc38a2, Kitl, Acsm1, Cic, Piezo1, Dop1b, Acox1, Add1, Srp68, Dennd5a, Pnpla8, Ank, Gpt, Snrnp200, Copb2, Cmah, Usp47, Ndfip1, Tln2, Fbxl19, Nme1, Git2, Samd9l, Stag2,
Gpr107, Stk17b, Epb41, Prox1, Stk35, Fmo5, Bap1, Uba7, Cep350, Atl2, Atp13a3, Nsd1, Tcp1, Ppp1r9b, Zswim4, Dok1, Nrp1, Rer1, Klf6, Gpcpd1, Rnf214, Carmil1, Adam22, Mcm5, Creb1,
Zbtb7a, Usp5, Arrb2, Kat6a, Il7r, Mthfd1, Txndc15, Csnk1g1, Ddb1, Atn1, Cd47, Kdm5c, Rrm2, Rock2, Ythdf3, Eif3k, Apob, Fancm, Skp2, Ddx6, Canx, Dmxl1, Ssh2, Igbp1, Trip11,
Psmd12, Hspa4l, Ttll4, Nadsyn1, Frmd4b, Rps6kb1, Tax1bp1, Ubxn4, Tm9sf1, Acbd5, Ankle2, Nedd4, Ganab, Rock1, Mbd5, Pde4dip, Zfp445, Mast4, Macf1, Fndc3a, Atp5f1c, Zbtb44, Sdcbp, Pzp2, Smg1,
Tbl1xr1, Rpl10, Dnaja3, Kif13a, Vwa5a, Washc4, Zxdc, Cops7b, Golga3, Dnajc11, Acss2, Ugcg, Dpyd, Gsn, Sub1, Snx19, Tanc2, Sel1l, Nav1, Usp42, Mgat5, Trappc8, Hsdl2, Eps15, Pan3,
Ywhab, Cdip1, Elmo1, Abca8b, Gpatch2l, Otc, Tpi1, Yipf6, Ubr4, Ankfy1, Slco4a1, Rala, Hectd1, Atp6v1b2, Angptl3, Ap3b1, Etnk1, Abcc9, Xpo5, Slc31a1, Top1, Gripap1, Ncbp2as2, Ptger4, Slc27a2,
St7l, Obscn, Rundc1, Tmod1, Spryd7, Corin, Gsk3b, Ets1, Ndufv1, Camk2d, Vps50, Nfxl1, Cpt1a, Hmcn1, Samtor, Ncor2, Hc, Ppp1r3a, Pkm, Mgmt, Ikbke, Lsm12, Cs, Nufip2, Abtb2,
Akap9, Errfi1, Psmf1, Tnks, Aggf1, Kmt5b, Mier1, Paxip1, Stat2, Rrn3, Rab3gap2, Herc1, Pik3c2a, Ocrl, Btaf1, Rlim, Pisd, Rhot1, Cdk5r1, Arpc5, Zfp182, Oxsm, Arhgap5, Kmt2d, Ahnak,
Ecpas, Srsf7, Fam76b, Rtn3, Plekho1, Tsn, Ttc7, Polq, Iws1, Hmgcs1, Cdr2, Fmn1, Ubqln1, Tpr, Mug1, Alg10, Srrm2, Ddr2, Arfgef1, Upf1, Zzef1, Gopc, Slf1, Ywhae, Zbtb39,
Cap1, Nbeal2, Ei24, Eif2b1, Zeb2, Rbbp6, Tcf20, Med25, Cpsf3, Bambi, Akr1c6, Psme4, Copg2, Kmt2a, Cd164, Brd8, Cyp4b1, Cep152, Ilk, Tcf4, Decr1, Gm49378, Usp16, Ahcy, Traf4,
Kmt2e, Tshz1, Rb1, Prpf8, Lrrc58, Wdfy3, Tmem9b, Nt5dc1, Dnajc18, Lonp2, Ythdf1, Dolk, Cyth4, Prkar2a, Gtf2e2, Cep78, Nrdc, Ankrd44, Golga4, Ppp1r15b, Egfr, Ifi204, Cops5, Cdin1, Hspa4,
Lrpprc, Anxa2, Hivep1, Arl4d, Scn5a, Cggbp1, Tmem51, Pstpip2, Rps3a1, Lrch1, Ufl1, Mpv17, Taf15, Srgap2, Clpx, Mdh1, Sh3pxd2b, Aff4, Capza2, Mia2, Hipk1, Spred1, Map7d1, Kmt2c, Ilf2,
Atxn10, Stk24, Klhl24, Rarg, Ccdc71l, Zfand5, Cstf3, Csgalnact2, Cpsf4, 2310022B05Rik, Elovl1, Hspa5, Ktn1, Epas1, Ca3, Slc25a15, Lrp1, Zfp251, Nus1, Lsm14b, Adam10, Smg5, Rprd2, Itih1, Acin1,
Txnl1, Arb2a, Bptf, Meis2, Prdx1, Cybb, Rab11a, Fbxl3, Slamf7, Cux1, Wdr7, Dars1, Tomm70a, Bdp1, Fech, Galnt7, Jarid2, Hnrnpdl, Mospd3, Naa15, Cep70, Sec16a, Ppip5k2, Igf1, Slc25a25,
Antxr2, Itsn1, Thoc2, Plk3, Dnajb14, Cpeb4, Cdk17, Nectin1, Dstn, Pdia5, Kdm5a, Dync1h1, Vps13b, Ldlr, Mylip, Bmpr1a, Eif4a3, Tgfbr1, Lrch3, Klhl7, Notch4, Nfkbia, Nudt9, Lnx2, Bltp1,
Dnttip2, Zyg11a, Mmut, Man2a1, Fmnl2, R3hcc1l, Ptprc, Xirp2, Cyb5r1, Myo1c, Dnm1l, Phf20, Afdn, Ctsl, Zc3h12c, Foxk2, Ldha, Nisch, Gcn1, Ccdc186, Nfia, Pank1, Rcan2, Klhl30, Trim44,
Mrpl19, Med1, Prpf18, Psmd1, Ap2b1, Gapvd1, Qrich1, Plscr2, Psma7, Arhgef18, Speg, Ptch1, Immt, Cdo1, Slc1a5, Phtf2, Sptan1, Ccnt2, Kpna4, Gse1, Map1a, Ttn, Mtdh, Iigp1, Rps6ka3,
Ppm1f, Uty, Alcam, Dpys, Fchsd2, Ppp4r1, Rsf1, Ipo5, Huwe1, Xdh, Trpc4ap, Foxo4, Eloc, Cdk6, Ghitm, Zfp46, Ciart, Arhgap12, Adipor1, Cdkn1b, Surf1, E130308A19Rik, Slc25a42, Tor1aip2, Pde3b,
Pafah1b1, Cep290, Hira, Fgl2, Tnpo3, Chmp5, Erp29, Tnrc6a, Uba2, Fcho2, Immp2l, Clpb, Msantd4, Ccnf, Btk, Cltc, Ncoa2, Ccnt1, Ppargc1b, Dnajb9, Lcor, Gspt1, Msl2, Tpm4, Il6ra,
Fasn, Vwa8, Chd8, Slmap, Hal, Numa1, Rictor, Tstd2, Rabgap1, Kifc3, Rnf169, Oga, Mtif2, Cbs, Rnf38, Psmd6, Snx18, Eea1, Ccdc88a, Sdc4, Txnrd1, Calr, Sin3b, Gda, Socs4,
Ppt1, Fos, Smad4, Dhx9, Skap2, Crtc2, Ralgps1, Rab3gap1, Eif4g1, Iah1, Dock7, Zbtb34, Dyrk1a, Clock, Chd7, Pdcd4, Btg2, Ube2m, Dynlrb1, Nt5c3b, Clip1, Usp9x, Cav1, Dis3l, Serbp1,
Phaf1, Ube2e3, Lrrc59, Vps13c, Atp6v1d, Parp8, Ehd3, Mtch2, Tnrc6b, Prkcb, Tob1, Clec4f, Mdh2, Sik1, Nfe2l2, Deaf1, Kif1b, Snx16, 2510009E07Rik, Cnot1, Cp, Lpgat1, Trim34a, Nckap1, Slc44a1,
Zfp644, Atg12, Abhd17b, Tpm2, Lpin2, Slc8a1, Iqgap2, Gm49368, Cyp2c29, Tmcc1, Ndufb8, Galm, Ubr5, Ankrd11, Gcc2, Kif3b, Ppp1r12b, Gtf3c2, Nsd2, Cmc1, Atp6ap2, Klhl11, Mon2, Svil, Zeb1,
Nfib, Lamtor5, Vmn2r107, Bcl2l1, Slc7a2, Gsto1, Os9, Opa1, Kif5b, Wdr48, Cbr4, Baz2a, Ubap2l, Smcr8, Baat, Ogt, Cpeb2, Ogdh, Lrp6, Sar1a, Fkbp5, Ice1, Gm20538, Echdc3, Mrc1,
Bhlhe41, Eif3l, Eif1a, Msrb3, Usp31, Ctnna1, Met, Fam193a, Sardh, Pcsk7, Ep300, Rnf13, Slc4a4, Atp2a2, Sephs1, Tbpl1, Cxcl12, Wipf2, Atp7a, Neurl4, G6pc1, Sdf2, Nexn, H6pd, Chd1,
Bod1, Prrc2c, Cep128, Prpf6, Srsf1, Pigt, Kif4, Aptx, Supt16, Rap1gds1, Nptn, Thoc5, Pa2g4, Lamp1, Tm2d2, Ndufb6, Slc39a13, Plec, Ppargc1a, Pah, Gsap, Krt8, 4833439L19Rik, Dusp6, Acly,
Calm3, Prkd3, Nfya, Ttpa, Ash1l, Dsp

microRNA: mmu-miR-30d-3p
